GO term: protein localization to cell surface
Species: Drosophila melanogaster
Database: Gene Ontology annotations
Description: A process in which a protein is transported to, or maintained in, a location within the external part of the cell wall and/or plasma membrane.
Identifier: GO:0034394
Synonyms: protein localisation at cell surface; protein localization at cell surface
Parent terms: is a intracellular protein localization
Aspect: biological process
Evidence codes: IBA biological aspect of ancestor; IMP mutant phenotype

Genes annotated directly (4):
- Sec23 (Secretory 23): involved in, IMP PMID:20520821
- Sec24CD (Secretory 24CD): involved in, IMP PMID:20520821
- Gga (Golgi-localized, gamma-adaptin ear containing, ARF binding protein): involved in, IBA
- RIC-3 (RIC3 acetylcholine receptor chaperone): involved in, IBA
